RPS19BP1
Homo sapiens, miEAA, NPInter mature

microRNAs (10):
- hsa-miR-4267
- hsa-miR-143-3p
- hsa-miR-125a-3p
- hsa-miR-423-3p
- hsa-miR-34c-3p
- hsa-miR-2355-5p
- hsa-miR-1285-3p
- hsa-miR-612
- hsa-miR-1180-3p
- hsa-miR-764
